Organism: Homo sapiens
Source: Harmonizome
curated annotations of genes with cellular components

## postsynaptic specialization, intracellular component
Genes: NSF, PRR7, USP6

## hexameric IgM immunoglobulin complex
A circulating form of IgM consisting of a hexamer of IgM core units with a single J chain polypeptide. (Gene Ontology, GO_0071757)
Genes: JCHAIN

## secretory dimeric IgA immunoglobulin complex
A dimeric form of secretory IgA immunoglobulin complex. (Gene Ontology, GO_0071752)
Genes: JCHAIN

## macropinocytic cup
A cell projection that forms at the site of macropinocytosis, a form of endocytosis that results in the uptake of relatively large amounts of extracellular fluid. The macropinocytic cup membrane selectively excludes certain proteins, such as H36 or PM4C4 in Dictyostelium, and the underlying cytoskeleton is enriched in F-actin and coronin. (Gene Ontology, GO_0070685)
Genes: SNX5

## interleukin-5 receptor complex
A protein complex that binds interleukin-3; comprises an alpha and a beta subunit. The alpha chain is specific to the interleukin-5 receptor, whereas the beta chain is shared with the receptors for granulocyte-macrophage colony-stimulating factor and interleukin-3. (Gene Ontology, GO_0005895)
Genes: SDCBP

## syntrophin complex
A protein complex that includes alpha-, beta1-, beta2-syntrophins and syntrophin-like proteins; the syntrophin complex binds to the second half of the carboxy-terminal domain of dystrophin; also associates with neuronal nitric oxide synthase. (Gene Ontology, GO_0016013)
Genes: DMD, SNTA1, SNTG1, SNTG2

## BLOC-3 complex
A protein complex required for the biogenesis of specialized organelles of the endosomal-lysosomal system, such as melanosomes and platelet dense granules. The human complex contains the Hps1 and Hps4 proteins. (Gene Ontology, GO_0031085)
Genes: HPS1, HPS4

## GDP-mannose pyrophosphorylase complex
Genes: GMPPA, GMPPB

## IgA immunoglobulin complex, circulating
A protein complex composed of two identical immunoglobulin heavy chains of an IgA isotype and two identical immunoglobulin light chains, held together by disulfide bonds, sometimes complexed with J chain or J chain and secretory component, and present in the extracellular space, in mucosal areas or other tissues, or circulating in the blood or lymph. (Gene Ontology, GO_0071746)
Genes: JCHAIN

## extrinsic component of presynaptic membrane
Genes: PICALM, SNAP91

## kinesin II complex
A complex consisting of two distinct motor subunits that form a heterodimer complexed with a third non-motor accessory subunit, the kinesin associated protein or KAP; the KIF3 heterodimer interacts via its C-terminal portion with KAP, which is thought to regulate the binding of the motor to cargo membranes. (Gene Ontology, GO_0016939)
Genes: KIF3A, KIF3B, KIFAP3

## Sec61 translocon complex
A translocon complex that contains a core heterotrimer of conserved alpha, beta and gamma subunits, and may contain additional proteins (translocon-associated proteins or TRAPs); in budding yeast the core proteins are Sec61p, Sbh1p, and Sss1p. The Sec61 translocon complex functions in cotranslational and posttranslational translocation events. (Gene Ontology, GO_0005784)
Genes: ARL6IP1, SEC61A1, SEC61A2, SEC61B, SEC61G, SSR4

## Rb-E2F complex
A multiprotein complex containing a heterodimeric E2F transcription factor and a Retinoblastoma (Rb) family member. This complex is capable of repressing transcription of E2F-regulated genes in order to regulate cell cycle progression. (Gene Ontology, GO_0035189)
Genes: E2F1, E2F2, RB1, TFDP1

## succinate-CoA ligase complex
A heterodimeric enzyme complex, usually composed of an alpha and beta chain. Functions in the TCA cycle, hydrolyzing succinyl-CoA into succinate and CoA, thereby forming ATP or GTP. (Gene Ontology, GO_0042709)
Genes: SUCLA2, SUCLG1, SUCLG2

## nuclear envelope lumen
The region between the two lipid bilayers of the nuclear envelope; 20-40 nm wide. (Gene Ontology, GO_0005641)
Genes: ALOX5, APP, CCAR1, PLAAT1, SORL1, TUBB

## synapse-associated extracellular matrix
Genes: TNNC1

## meiotic spindle
A spindle that forms as part of meiosis. Several proteins, such as budding yeast Spo21p, fission yeast Spo2 and Spo13, and C. elegans mei-1, localize specifically to the meiotic spindle and are absent from the mitotic spindle. (Gene Ontology, GO_0072687)
Genes: FBXO5, HSPA2, SHCBP1L, SIRT2, TUBB8

## Myc-Max complex
A transcription factor complex that consists of a heterodimer of the bHLH-ZIP proteins Myc and Max. (Gene Ontology, GO_0071943)
Genes: MAX, MYC

## Lewy body
Cytoplasmic, spherical inclusion commonly found in damaged neurons, and composed of abnormally phosphorylated, neurofilament proteins aggregated with ubiquitin and alpha-synuclein. (Gene Ontology, GO_0097413)
Genes: ARIH1, FBXO7, GPX1, PINK1, PRKN

## neurofibrillary tangle
Intracellular knot or clump of neurofibrils seen in the cerebral cortex in Alzheimer's disease. (BRENDA Tissue and Enzyme Source Ontology, BTO_0000936)
Genes: CLU, MAPT, NEFH, NEFM, PICALM

## cholinergic synapse
Genes: PRKCSH

## epidermal lamellar body
A specialized secretory organelle found in keratinocytes and involved in the formation of an impermeable, lipid-containing membrane that serves as a water barrier and is required for correct skin barrier function. (Gene Ontology, GO_0097209)
Genes: ABCA12, KLK5, KLK6, SPINK5

## beta-catenin-TCF7L2 complex
A protein complex that contains beta-catenin and TCF7L2 (TCF4), binds to the TCF DNA motif within a promoter element, and is involved in the regulation of WNT target gene transcription. (Gene Ontology, GO_0070369)
Genes: CTNNB1, TCF7L2

## astrocyte end-foot
Terminal process of astrocyte abutting non-neuronal surfaces in the brain. (Gene Ontology, GO_0097450)
Genes: ADGRG1, AQP4, ATP1B2, CLCN2, HEPACAM, SLC2A13

## CHOP-ATF4 complex
Genes: ATF4, DDIT3

## Schaffer collateral - CA1 synapse
Genes: ABR, BCR, IQSEC2, RAP2A

## muscle cell projection
A prolongation or process extending from a muscle cell. A muscle cell is a mature contractile cell, commonly known as a myocyte. This cell has as part of its cytoplasm myofibrils organized in various patterns. (Gene Ontology, GO_0036194)
Genes: PLEKHO1

## multivesicular body, internal vesicle
A membrane-bounded vesicle wholly contained within a multivesicular body. (Gene Ontology, GO_0097487)
Genes: APOE, CD63, EGFR, LAPTM4B, LRRK2, PMEL

## myosin II filament
A bipolar filament composed of myosin II molecules. (Gene Ontology, GO_0097513)
Genes: MYH10, MYH14, MYH9

## bleb
A cell extension characterized by rapid formation, rounded shape, and scarcity of organelles within the protrusions. (Gene Ontology, GO_0032059)
Genes: ANLN, P2RX7, PANX1, PTPRC, TPM1


Collection: GO Cellular Component Annotations 2025
